Organism: Homo sapiens
Source: Alliance of Genome Resources disease annotations
Evidence codes: IAGP association of genotype and phenotype

Associated genes (1):
- CYP2U1 (cytochrome P450 family 2 subfamily U member 1): implicated, IAGP

Disease: hereditary spastic paraplegia 56
A hereditary spastic paraplegia that has material basis in mutation in the CYP2U1 gene on chromosome 4q25.
Identifier: DOID:0110808
Synonyms: autosomal recessive spastic paraplegia 56; autosomal recessive spastic paraplegia-56 with or without pseudoxanthoma elasticum; autosomal recessive spastic paraplegia type 56; CYP2U1-RELATED CONDITION; SPG56
Parent terms: is a autosomal recessive disease; is a hereditary spastic paraplegia
